Organism: Homo sapiens
Source: MSigDB 2026.2.Hs, GO molecular function

Members (120):
- CHP1 (calcineurin like EF-hand protein 1)
- CLCN3 (Cl-/H+ antiporter 3)
- CLCN4 (Cl-/H+ antiporter 4)
- CLCN5 (Cl-/H+ antiporter 5)
- CLCN6 (Cl-/H+ antiporter 6)
- CLCN7 (Cl-/H+ antiporter 7)
- GHITM (growth hormone inducible transmembrane protein)
- LETM1 (leucine zipper and EF-hand containing transmembrane protein 1)
- SLC11A1 (solute carrier family 11 member 1)
- SLC17A6 (solute carrier family 17 member 6)
- SLC17A7 (solute carrier family 17 member 7)
- SLC18A1 (solute carrier family 18 member A1)
- SLC18A2 (solute carrier family 18 member A2)
- SLC18A3 (solute carrier family 18 member A3)
- SLC18B1 (solute carrier family 18 member B1)
- SLC19A1 (solute carrier family 19 member 1)
- SLC1A5 (solute carrier family 1 member 5)
- SLC22A11 (solute carrier family 22 member 11)
- SLC22A6 (solute carrier family 22 member 6)
- SLC22A8 (solute carrier family 22 member 8)
- SLC24A1 (solute carrier family 24 member 1)
- SLC24A2 (solute carrier family 24 member 2)
- SLC24A3 (solute carrier family 24 member 3)
- SLC24A4 (solute carrier family 24 member 4)
- SLC24A5 (solute carrier family 24 member 5)
- SLC25A1 (solute carrier family 25 member 1)
- SLC25A11 (solute carrier family 25 member 11)
- SLC25A12 (solute carrier family 25 member 12)
- SLC25A13 (solute carrier family 25 member 13)
- SLC25A14 (solute carrier family 25 member 14)
- SLC25A15 (solute carrier family 25 member 15)
- SLC25A20 (solute carrier family 25 member 20)
- SLC25A23 (solute carrier family 25 member 23)
- SLC25A24 (solute carrier family 25 member 24)
- SLC25A25 (solute carrier family 25 member 25)
- SLC25A26 (solute carrier family 25 member 26)
- SLC25A29 (solute carrier family 25 member 29)
- SLC25A30 (solute carrier family 25 member 30)
- SLC25A31 (solute carrier family 25 member 31)
- SLC25A4 (solute carrier family 25 member 4)
- SLC25A41 (solute carrier family 25 member 41)
- SLC25A42 (solute carrier family 25 member 42)
- SLC25A5 (solute carrier family 25 member 5)
- SLC25A6 (solute carrier family 25 member 6)
- SLC26A1 (solute carrier family 26 member 1)
- SLC26A11 (solute carrier family 26 member 11)
- SLC26A2 (solute carrier family 26 member 2)
- SLC26A3 (solute carrier family 26 member 3)
- SLC26A4 (solute carrier family 26 member 4)
- SLC26A5 (solute carrier family 26 member 5)
- SLC26A6 (solute carrier family 26 member 6)
- SLC26A7 (solute carrier family 26 member 7)
- SLC26A8 (solute carrier family 26 member 8)
- SLC26A9 (solute carrier family 26 member 9)
- SLC30A1 (solute carrier family 30 member 1)
- SLC30A10 (solute carrier family 30 member 10)
- SLC30A2 (solute carrier family 30 member 2)
- SLC30A5 (solute carrier family 30 member 5)
- SLC30A8 (solute carrier family 30 member 8)
- SLC30A9 (solute carrier family 30 member 9)
- SLC32A1 (solute carrier family 32 member 1)
- SLC35A1 (solute carrier family 35 member A1)
- SLC35B1 (solute carrier family 35 member B1)
- SLC35C1 (solute carrier family 35 member C1)
- SLC35D1 (solute carrier family 35 member D1)
- SLC35D2 (solute carrier family 35 member D2)
- SLC35D3 (solute carrier family 35 member D3)
- SLC35D4 (solute carrier family 35 member D4)
- SLC35E1 (solute carrier family 35 member E1)
- SLC35E2A (solute carrier family 35 member E2A (pseudogene))
- SLC35E2B (solute carrier family 35 member E2B)
- SLC35E3 (solute carrier family 35 member E3)
- SLC35E4 (solute carrier family 35 member E4)
- SLC35H1 (solute carrier family 35 member H1)
- SLC37A1 (solute carrier family 37 member 1)
- SLC37A2 (solute carrier family 37 member 2)
- SLC37A4 (solute carrier family 37 member 4)
- SLC38A3 (solute carrier family 38 member 3)
- SLC38A5 (solute carrier family 38 member 5)
- SLC41A1 (solute carrier family 41 member 1)
- SLC41A3 (solute carrier family 41 member 3)
- SLC47A1 (solute carrier family 47 member 1)
- SLC47A2 (solute carrier family 47 member 2)
- SLC4A1 (solute carrier family 4 member 1 (Diego blood group))
- SLC4A10 (solute carrier family 4 member 10)
- SLC4A11 (solute carrier family 4 member 11)
- SLC4A2 (solute carrier family 4 member 2)
- SLC4A3 (solute carrier family 4 member 3)
- SLC4A4 (solute carrier family 4 member 4)
- SLC4A5 (solute carrier family 4 member 5)
- SLC4A7 (solute carrier family 4 member 7)
- SLC4A8 (solute carrier family 4 member 8)
- SLC4A9 (solute carrier family 4 member 9)
- SLC6A4 (solute carrier family 6 member 4)
- SLC7A11 (solute carrier family 7 member 11)
- SLC7A5 (solute carrier family 7 member 5)
- SLC7A6 (solute carrier family 7 member 6)
- SLC7A8 (solute carrier family 7 member 8)
- SLC7A9 (solute carrier family 7 member 9)
- SLC8A1 (solute carrier family 8 member A1)
- SLC8A2 (solute carrier family 8 member A2)
- SLC8A3 (solute carrier family 8 member A3)
- SLC8B1 (solute carrier family 8 member B1)
- SLC9A1 (solute carrier family 9 member A1)
- SLC9A2 (solute carrier family 9 member A2)
- SLC9A3 (solute carrier family 9 member A3)
- SLC9A4 (solute carrier family 9 member A4)
- SLC9A5 (solute carrier family 9 member A5)
- SLC9A6 (solute carrier family 9 member A6)
- SLC9A7 (solute carrier family 9 member A7)
- SLC9A8 (solute carrier family 9 member A8)
- SLC9A9 (solute carrier family 9 member A9)
- SLC9B1 (solute carrier family 9 member B1)
- SLC9B1P1 (solute carrier family 9 member B1 pseudogene 1)
- SLC9B2 (solute carrier family 9 member B2)
- SLC9C1 (solute carrier family 9 member C1)
- SLC9C2 (solute carrier family 9 member C2 (putative))
- SLC9D1 (solute carrier family 9 member D1)
- TMEM65 (transmembrane protein 65)
- UCP2 (uncoupling protein 2)

Gene list: GOMF_ANTIPORTER_ACTIVITY
antiporter activity
Exact source: GO:0015297
